Organism: Candidozyma auris
Source: Gene Ontology annotations
Aspect: biological process
Evidence codes: IEA electronic annotation

Genes annotated directly (1):
- B9J08_003484: acts upstream of or within, IEA

GO term: protein insertion into mitochondrial outer membrane
The process comprising the insertion of proteins from outside the organelle into the mitochondrial outer membrane, mediated by large outer membrane translocase complexes.
Identifier: GO:0045040
Synonyms: mitochondrial outer membrane protein import; protein import into mitochondrial outer membrane; protein transport into mitochondrial outer membrane
Parent terms: is a outer mitochondrial membrane organization; is a protein insertion into mitochondrial membrane
